GO term: insecticide metabolic process
Species: Rattus norvegicus
Database: Gene Ontology annotations
Description: The chemical reactions and pathways involving insecticides, chemicals used to kill insects.
Identifier: GO:0017143
Synonyms: insecticide metabolism
Parent terms: is a xenobiotic metabolic process; is a toxin metabolic process; part of response to insecticide
Aspect: biological process
Evidence codes: IDA direct assay

Genes annotated directly (1):
- Cyp1a1 (cytochrome P450, family 1, subfamily a, polypeptide 1): involved in, IDA PMID:16169030
